Organism: Mus musculus
Source: MSigDB 2026.2.Mm, Mammalian Phenotype Ontology

Members (10):
- Ednrb (endothelin receptor type B)
- Fas (Fas cell surface death receptor)
- Hgf (hepatocyte growth factor)
- Kit (Kit proto-oncogene receptor tyrosine kinase)
- Mitf (melanogenesis associated transcription factor)
- Ndp (Norrie disease (pseudoglioma) (human))
- Pou1f1 (POU domain, class 1, transcription factor 1)
- S1pr2 (sphingosine-1-phosphate receptor 2)
- Slc26a4 (solute carrier family 26, member 4)
- Tyrp1 (tyrosinase-related protein 1)

Set: MP_ABNORMAL_STRIAL_INTERMEDIATE_CELL_MORPHOLOGY
any structural anomaly in the melanocytes known to migrate from the neural crest during ontogeny to become located between the epithelial marginal cell layer and the mesodermal basal cell layer within the intrastrial space; the predominant cellular component of the electrogenic machinery that generates an endocochlear potential (80-100 mV)
Exact source: MP:0004367
